Organism: Homo sapiens
Source: ChIP-Atlas target genes
Method: ChIP-seq peaks within 5 kb of the transcription start site, averaged over public experiments; at most 1,000 genes are listed

Genes ranked by mean peak score (1000):
FRG2C, MTRNR2L1, DUX4, FRG2, WDR74, CHD1L, MTRNR2L2, MSH3, DHFR, SIRT6, ANKRD24, CDK12, AP4E1, UBE2F, ZBTB40, MTRNR2L8, INKA2, PRKAB2, EIF3E, DDX20, SIRT4, CCDC200, POLR3E, VMAC, NDUFA11,
TFPT, PRPF31, ASPSCR1, MRPS14, RPL27, SMG5, LARS2, TMEM79, DRAP1, C11orf68, H4C15, H4C14, SMAD5, KIF3B, ANGEL1, SNX1, CIAO2A, PGS1, RMND1, DCPH1, PRELID2, TMEM107, NANOS3, ZNF106, TRMT2A,
RANBP1, DCP1B, SCRIB, POLDIP3, DPP9, SNAP23, POLG, GBA1, ITFG2, NDUFS7, H4C12, JRK, NBN, ATG16L1, RABEP1, H4C3, H1-6, RAB11A, GSTA4, DENR, LRRC37A3, NVL, GDF5, FAAP20, POLR2M,
SACM1L, GTPBP6, DHX8, STAG1, DARS1, LUC7L2, MRPL38, DUSP1, SSBP2, GTF2IRD2B, BBC3, BCAR3, NCOA7, KNL1, TRIM7, H4C11, FBXO31, H1-2, UBE3C, PTK6, SF1, COL23A1, RPS29, HNRNPH1, SHF,
RPL10A, MTF2, DNTTIP2, DRC8, CD248, TLCD1, NEK8, POLR2J3, LTA4H, METTL26, ZNF341, COPS7A, EIF2D, RTRAF, NME1-NME2, NME1, PPARD, SSBP1, AHCYL1, TIA1, ZBTB45, PARP2, ZBTB4, SLC35G6, POLR2A,
ADGRG1, PEX3, ADAT2, CDKN1A, DPY19L4, VMA22, PRMT5, SMARCD2, CIRBP, ATP5MC3, CCDC59, SLC25A45, FRMD8, H2BC21, H2AC21, H2AC20, MND1, CFAP418, MED23, MARCHF7, NUF2, SECISBP2, GTF2H2C_2, GTF2H2C, ZDHHC5,
SLC30A5, NFE2L2, H4C8, EIF3F, FMC1-LUC7L2, FMC1, ARPC3, PRDX1, NTMT1, H4C2, SLC39A13, NUP93, AURKAIP1, ADNP, ZNF185, RPS27L, ZNF609, PAFAH2, CLDN1, ADCK5, NRAS, GNAI2, EPC1, HAX1, PPP6R1,
H3C2, ERCC1, AGO2, GINS4, SF3A3, LMNA, RHOC, MDM2, NSFL1C, ZNF839, ICAM1, COL1A1, MAPK1IP1L, RBBP5, RCOR3, KCNH1, UTP3, DDX59, ILF2, SELENOH, HES7, SLC35E2A, AKAP8, H3C13, H2BC18,
ASB6, ZC3H6, SPATC1L, RPL5, TRIB1, H3C15, H3C14, H2AC19, H2AC18, ARL6IP1, HLCS, SH2D6, GTF2H2, KANSL3, FER1L5, DEF6, SPG11, POMZP3, TMEM242, AP5S1, MRPL44, RNF7, SYNRG, SLC35E2B, NAT10,
STX16, KMT5C, ZNF76, GABPB2, NFKBIL1, ATP6V1G2, PLEKHJ1, RPL37, PLEKHG2, DDX39B, CDH15, SLC25A51, H4C5, BDNF, MT2A, SF3A2, SEC14L1, ADM, CIBAR2, SLC39A4, CPSF1, SNRPE, PTPN6, SLC24A1, NUAK1,
RPS7, MEI1, NAPSA, CREM, KCNN4, EGR1, SRA1, C12orf57, STX18, HMGB1, H3C12, H2BC17, H2AC17, FRA10AC1, PCBD2, TEX9, RRP9, PARP3, SNAI1, PSMA3, ETV4, B9D1, KEAP1, INTS14, PYGO2,
LOC101928120, SNRPB, INO80D, ID2, USP3, USPL1, PEAK3, PIK3R3, CDC73, STC2, RGPD2, RGPD1, S100A13, PLK3, CLTC, H2BC5, H1-4, CALM1, NFYC, BAZ2A, COX20, DIP2B, DNAAF2, TMEM267, ATP5MC2,
N4BP2, ZNF219, FZD1, PPP6R3, CAMTA1, ITGB3BP, EFCAB7, IRF2BPL, NR4A1, GADD45B, TRAPPC3, PXMP2, MYL12B, RFX7, ZNF771, STAT1, STAM2, UNK, BCL6, ERCC6L2, PGK1, MYC, PIP4K2B, JUND, DIDO1,
SLC3A2, DCAF10, NOP53, SNX16, TBL1XR1, DRG2, RALGDS, HNRNPUL1, GSG1, KMT2E, KAT5, PLEKHA6, CTNNB1, CA11, SCOC, EEF1A1, SPIN1, CDC25B, DECR1, VEGFA, INTS12, GSTCD, H2BC4, H2AC6, TCAF2,
ARHGEF17, NOTCH2NLC, VPS36, CKAP2, C6orf89, POLG2, PEX10, EIF3C, INO80C, ANKRD40, HMGN2, SSR3, RAB5IF, POLE, HSPA6, ANKRD39, NXF1, USP2, H2AC4, ZNF783, EIF4A3, RFX3, CWC25, AHCY, TRAF4,
POLR3B, RS1, PPEF1, CCDC71L, NPAS4, CYRIB, RHOF, KCTD14, ARID1A, ZNF398, KMT2A, PLXDC1, CITED2, RNF220, COG3, TBC1D19, MACC1, LRIG2, AEN, FOXC2, RAB27A, USP30, BMF, ZNF143, PRKAG1,
SRSF7, CCDC124, DDX1, HS6ST1, CCDC88A, PMF1-BGLAP, PMF1, VTA1, NMBR, ALOXE3, ZZZ3, SRGAP1, ERLIN2, ARL2, WDR18, DSTYK, SMCO1, H4C1, GATAD1, HEXIM2, FAM32A, PSMF1, TOR1AIP2, SCAND1, CEBPB,
CDK5RAP1, TOR1AIP1, MTERF1, RWDD3, RFX1, S100A2, KLHL20, EPN1, SYT8, BRMS1, B4GAT1, TSEN15, MUC1, ALG10, NDUFS3, KBTBD4, PSMD9, HPD, CENPB, CRIP1, SLC30A1, ZCCHC4, PLEC, CSMD3, DDR1,
PRICKLE4, FRS3, CHTOP, MAN2C1, TSLIG3C, REV3L, ZNF34, CCDC7, PIGV, MCL1, SNAPC5, CCDC107, SRSF3, NFKB2, AP2A2, DCT, ARL4A, CCDC97, RBM19, PCIF1, IBA57, GADD45A, MRPL39, RGL2, RPL6,
BAIAP2, APBB2, RAD52, HOXB3, ARHGAP39, DCP1A, PDE11A, RBM45, SOD2, TMBIM4, NHERF1, GTF3C3, PPIL4, FAM227B, DTWD1, CAPN2, MAML2, IER3, FLOT1, FAM133B, ATL1, ATXN7L2, MDM4, CCND3, DGAT1,
DNAJC11, ITGB1, RAD23A, AAAS, H4C4, ZNF3, MLF2, NDUFAF6, INTS5, H2BC7, ZC3H10, RPL41, ERVH48-1, XTBD1, RGPD8, RGPD5, FOXJ3, PRDM11, ARID2, RPL8, PERM1, MAP4K5, AP3S2, SRSF6, HOXA9,
HOXA7, PFKFB3, TSSC4, TATDN3, NSL1, ARRDC2, TNNI3, PTP4A1, BMS1, CDK17, COPS7B, WDR11, PUF60, ATF3, NEMF, TNFRSF6B, LPCAT4, TP53I3, BCL9L, SRD5A3, CEP135, OTUD7B, CLTB, DMAP1, SMARCC2,
GPN3, FAM216A, OMA1, KRABD3, DAB1, SUGCT, MPLKIP, POP7, DHRS3, IQSEC3, RAD54L2, RBM17, ADRM1, PSTK, CEP250, HNRNPU, TIPARP, PLEKHM3, YARS2, VPS28, NOXA1, NCOA5, BORCS6, SLC39A3, C8orf58,
SOAT2, IGFBP6, DNAJB12, DTWD2, CLIP1, DDAH2, XXYLT1, ANKRD36, GET4, H2AX, ASXL1, SEC31A, TPR, ODR4, MARCKS, SMUG1, TRIP4, PLK2, CIMIP5, SIK2, ALG10B, PRDM10, GBE1, CCNL1, SPON2,
MYBPC3, RPS19, MKRN2OS, MKRN2, ARID3A, RBIS, NPC1, MICU2, CYREN, RPS20, CDK11A, ZNF335, BNIP1, EML2, GSN, NR1H2, RSAD1, IDE, VPS37D, KATNBL1, TEDC1, MRPS18C, HELQ, PEX39, EXOSC6,
BCAR1, STK10, TEX46, KDM1A, ZNF385A, ATR, SCAF11, CPNE5, TMEM41A, ECT2, SURF6, NKIRAS1, MT1X, ELK4, PRRC2B, TYSND1, ANKRD36C, MICA, MAT2A, CCR7, VGLL4, GET1, CHD2, PRRT2, ANKRD46,
EDC4, SAV1, ZNF576, IRGQ, SNX18, HOXC10, FBXO9, CILK1, ZSCAN31, TUT1, RGPD6, NHEJ1, MRPL3, FBXW9, PRRC2A, PGBD2, AIF1, ARL8B, CFLAR, WDR36, SQSTM1, GPR84, KLF7, PAGR1, PDLIM2,
UBC, GARS1, C1RL, FHIP2A, FUS, WDR38, TACO1, SEC22B, NOTCH2NLA, MTIF2, GPR137, DNAJB4, NUCKS1, LRP6, THBS1, STMP1, REN, GPX1, EPS8, CDK2AP1, STK40, CNNM2, PAXBP1, LARP1, BRWD1,
TTI2, ZNF165, SLC35B1, MTHFD2, CIC, INTS1, ELF1, INHBA, RBM28, EPHB3, MYOF, STK17A, ROBO3, EXT1, KDM3B, TADA3, ARPC4-TTLL3, ARPC4, WBP4, ZYX, FAM131B, SMG7, NDUFA6, TGM2, FAM174C,
NECTIN2, ZMPSTE24, DDX18, REXO1, CCDC83, RPL12, LRSAM1, TRIM32, BCAS4, ASTN2, UQCC6, PHLDA1, ARID3B, TIGD1, EIF4E2, IPO4, CTDSP1, CLU, NECTIN1, NICN1, ZER1, INTS7, DTL, TBL1X, ZNF746,
CD55, PPP6R2, MOB4, ZNF236, PHC2, DYNLT2, ERMARD, EIF4A1, SLC33A2, SSU72, RPS3A, BRF2, TMEM18, FAM3C, HMGN4, H3C1, H1-1, RPL17-C18orf32, RPL17, CSRNP2, SPRED2, ZNF460, RPS6KA4, TUBB2A, TMEM222,
NFKBIA, MRPS28, TLCD5, GMIP, COMMD1, SLC44A1, SLC12A9, MRPL1, H2BC8, H2AC8, RICTOR, HEXIM1, YPEL3, LOC389831, MYL12A, RDX, STAT3, RABGGTA, KCNK9, JMJD1C, ADPGK, B4GALT7, GORASP2, MICB, SNRPB2,
CSNK1D, KDM6B, CCNI, ZNF438, LSM5, CDC37, NCEH1, TRAPPC5, MCEMP1, KDSR, TMSB10, TONSL, DIAPH1, RPL11, C5orf24, SRF, SNAP47, RPS15, JMJD4, SIT1, ARHGEF1, MRPL53, TEFM, TAF7, SLC2A4,
LPIN3, RAPGEF1, COX16, SEC13, MEMO1, DGKZ, ZCCHC3, TPD52, ZNF786, REEP5, KANSL1, H2AZ2, CEBPE, TRAM1, HNRNPD, AFG1L, IFT56, MYLIP, ZNF696, HSPA8, AAR2, TTC21B, HNRNPA3, DDX50, H2BC11,
H2AC11, RBM47, H3-3B, PRMT3, MRPL21, IGHMBP2, THBS3, MTX1, CCT4, ZNG1E, HIF1AN, COMMD2, ATAD2B, TP53BP2, ACTR3, ITGB5, SARS2, MRPS12, AP5B1, MRPL40, HIRA, RAB11B, RSRP1, MRPS23, MYLK2,
KRTAP5-6, FLNB, RPL38, ATXN2, HOOK2, BHLHE23, IER5L, YTHDF2, MMAA, ANKAR, TMEM92, UBE2I, BANP, MATR3, TOP3B, RAD51D, FNDC8, RPS3, EPS15, ADGRL1, CERS2, ARK2N, ACYP2, NPIPB9, TMIGD3,
NSUN4, ADORA3, ANKRD6, ST6GALNAC4, FRG1, TRMO, ANKRD31, YBX2, DESI2, ARHGAP35, INTS15, ENOSF1, PTPN14, KLHL27, ZNF770, NUDCD1, ARL14EP, TCEA2, ST3GAL3, RPN2, PSMC4, MROH8, VIRMA, CEBPA, BRPF3,
MRPS31, CHD8, PIGO, BIN3, SNRPD1, DHRS12, GFI1B, QRICH1, SH3GL1, CHAF1A, YARS1, SDC3, S100PBP, SERTAD1, H3-3A, CNBP, LNPEP, RAET1G, MAP2K2, SRCAP, MIB2, LOC730183, TSEN54, CASKIN2, ZNF428,
PCCB, GLTP, RNPS1, TAP2, RRP15, RNF6, PMP22, CRYM, TAOK3, RBM4B, GLIPR1L1, CAPS2, PAIP1, NFAT5, PPIP5K2, GIN1, NCBP2AS2, NCBP2, SRSF10, NSA2, GFM2, SLC25A28, MRPL48, PLCD3, ACBD4,
SLC17A7, ZFYVE9, SLX9, RPLP1, SGPL1, FXN, TCTN3, TCF12, GMFB, ACTB, UBE2E3, RNF151, LRRC8C, PMPCB, SEC14L5, DST, RPS14, HECTD2, MATN1, NOTUM, TMEM230, DENND4B, NACA, PMVK, BEND6

Factor: BRD9 (bromodomain containing 9)
